Kinome_590
Homo sapiens, DSigDB

Evidence: kinase inhibitor profiling, Roche panel

Targets (1):
- FLT3 (fms related receptor tyrosine kinase 3): Ki 10.0 nM
